# leopard syndrome

Organism: Homo sapiens
Source: Harmonizome dataset DISEASES Text-mining Gene-Disease Association Evidence Scores
Set type: disease
Association: gene-disease associations from automated text-mining of biomedical literature
Measurement: association by text-mining

OMIM mapping confirmed by DO. [SN]. (Human Disease Ontology, DOID_14291)

Genes (42):
PTPN11 CSRNP3 SOS1 MPZL1 DSP SHOC2 NF1 NFATC4 PTPN3 JUP GAB1 MAP2K2 MAP2K1 SRC HRAS SPRED1 HRC SPRY1 KRT9 GRB2 TBX5 GET4 AKT1 RASA1 ADD1
SERPIND1 ROCK1 NRAS SULT2B1 GJA1 KRAS IRS1 EPHA2 DES GATA4 CSH1 MTOR NFAT5 CSH2 FYN TYRO3 XPA
